Organism: Homo sapiens
Source: Probes & Drugs

Targets (10):
- MCL1 (MCL1 apoptosis regulator, BCL2 family member): biochemical pActivity 5.31
- GAA (alpha glucosidase): biochemical pActivity 4.5
- PAX8 (paired box 8): cellular pActivity 5.03
- PTPN11 (protein tyrosine phosphatase non-receptor type 11): biochemical pActivity 4.65
- LMNA (lamin A/C): biochemical pActivity 4.75
- FBXO3 (F-box protein 3): biochemical pActivity 5.15
- FFP: biochemical pActivity 4.65
- L3MBTL1 (L3MBTL histone methyl-lysine binding protein 1): biochemical pActivity 4.65
- TGR: biochemical pActivity 4.35
- ALDH1A1 (aldehyde dehydrogenase 1 family member A1): biochemical pActivity 4.4

Compound: WAY-302120
